PMC5691642 F2
Homo sapiens, Enrichr library PFOCR Pathways 2023

Study: PMC5691642
Set type: genes read from a pathway figure of a published paper
Resource: https://pfocr.wikipathways.org/

Genes (9):
IFNAR2, IRF3, IRF7, IRF9, MAVS, STAT1, STAT2, TBK1, TYK2
